Organism: Drosophila melanogaster
Source: Gene Ontology annotations
Aspect: molecular function
Evidence codes: IBA biological aspect of ancestor; IDA direct assay; ISS sequence or structural similarity; NAS non-traceable author statement

Genes annotated directly (6):
- Mpc1 (Mitochondrial pyruvate carrier): enables, IBA; ISS PMID:22628558
- CG9396 (uncharacterized protein): enables, ISS; IBA
- Indy-2 (I'm not dead yet 2): enables, ISS PMID:11118146
- Indy (I'm not dead yet): enables, IDA PMID:12186628
- CG32832 (uncharacterized protein): enables, IBA
- CG9399 (uncharacterized protein): enables, ISS; IBA

Complexes and other annotated entities (1):
- Mitochondrial pyruvate carrier complex: enables, NAS PMID:37366179

Further genes annotated to more specific terms (1):
hrm

GO term: pyruvate transmembrane transporter activity
Enables the transfer of pyruvate, 2-oxopropanoate, from one side of a membrane to the other.
Identifier: GO:0050833
Parent terms: is a monocarboxylic acid transmembrane transporter activity
Child terms with annotated genes: pyruvate secondary active transmembrane transporter activity (1)
